PMC6118308 F1
Homo sapiens, Enrichr library PFOCR Pathways 2023

Study: PMC6118308
Set type: genes read from a pathway figure of a published paper
Resource: https://pfocr.wikipathways.org/

Genes (9):
EGF EGFR EML1 GRB2 HOXB5 INSR PNP PNP2 PTEN
